Organism: Arabidopsis thaliana
Source: Gene Ontology annotations
Aspect: biological process
Evidence codes: IBA biological aspect of ancestor; IEA electronic annotation; ISS sequence or structural similarity

Genes annotated directly (4):
- AT2G46290 (Transducin/WD40 repeat-like superfamily protein): involved in, IBA; IEA
- TRIP-1 (TGF-beta receptor interacting protein 1): involved in, IBA; IEA
- EIF2 BETA (eukaryotic translation initiation factor 2 beta subunit): involved in, ISS PMID:31836389
- AT5G15610 (Proteasome component (PCI) domain protein): involved in, IBA; IEA

Genes annotated directly: involved in, IEA (18):
TIF3C2, EIF3B-2, AT5G37475, EIF3G1, EIF3E, AT5G44320, EIF3G2, TIF3H1, AT1G66070, AT3G02200, AT5G25754, AT5G25757, EIF3C, EIF3K, AT4G20980, EIF3A, TIF3B1, EIF2

Genes annotated directly: involved in, IBA (6):
- EIF4A-2 (eif4a-2)
- AT2G44070 (NagB/RpiA/CoA transferase-like superfamily protein)
- AT1G72730 (DEA(D/H)-box RNA helicase family protein)
- AT1G48970 (NagB/RpiA/CoA transferase-like superfamily protein)
- AT5G38640 (NagB/RpiA/CoA transferase-like superfamily protein)
- EIF4A1 (eukaryotic translation initiation factor 4A1)

Further genes annotated to more specific terms (9):
- AT1G36730 (Translation initiation factor IF2/IF5)
- AT1G71350 (eukaryotic translation initiation factor SUI1 family protein)
- AT1G77840 (Translation initiation factor IF2/IF5)
- AT2G18720 (Translation elongation factor EF1A/initiation factor IF2gamma family protein)
- AT3G07920 (Translation initiation factor IF2/IF5)
- AT4G18330 (Translation elongation factor EF1A/initiation factor IF2gamma family protein)
- AT5G01940 (eukaryotic translation initiation factor 2B family protein / eIF-2B family protein)
- EIF2 GAMMA (eukaryotic translation initiation factor 2 gamma subunit)
- FHIT (FRAGILE HISTIDINE TRIAD)

GO term: cytoplasmic translational initiation
The process preceding formation of the peptide bond between the first two amino acids of a protein in the cytoplasm. This includes the formation of a complex of the ribosome, mRNA or circRNA, and an initiation complex that contains the first aminoacyl-tRNA.
Identifier: GO:0002183
Parent terms: is a translational initiation; part of cytoplasmic translation
Child terms with annotated genes: formation of translation preinitiation complex (7); formation of cytoplasmic translation initiation complex (23); translation reinitiation (2); cap-dependent translational initiation (2)
